Compound: SRIF-28
Species: Homo sapiens
Database: DSigDB
Evidence: Therapeutic Target Database

Inhibitor (5):
- SSTR1 (somatostatin receptor 1)
- SSTR2 (somatostatin receptor 2)
- SSTR3 (somatostatin receptor 3)
- SSTR4 (somatostatin receptor 4)
- SSTR5 (somatostatin receptor 5)
